Relations of Homo sapiens MC3R in curated interaction databases, through Pathway Commons

MC3R interacts with AGO2 (BioGRID) [PMID 29955039]; AGRP (HPRD) [PMID 9893984]; ASIP (HPRD) [PMID 9058374]; CFTR (IntAct) [PMID 35156780]; MRAP (IntAct/DIP) [PMID 19329486]; MRAP2 (IntAct/DIP) [PMID 19329486]; NR3C1 (BioGRID) [PMID 31182584]; POMC (BioGRID) [PMID 9058374].